Organism: Homo sapiens
Source: ChEA3 tissue library, ovary
Content: genes co-expressed with the factor in samples of this tissue

Co-expressed genes (300):
OR52E4, RP11-758M4.3, CTD-2555K7.3, DLEU7, LYPLA2P3, REP15, MYBPC2, TDRD12, TRAV24, RP11-4K3__A.3, RP3-407E4.3, C3orf49, RP11-707O23.5, RP11-109M19.4, RP11-810F22.1, SPATA31D1, CIRSR, CDC42BPG, RAC1P5, MTND3P12, AJ239321.3, HIGD1AP9, RP11-108M12.2, RP11-157K17.5, MTND6P32,
RP11-260A9.1, ANKRD19P, C9orf153, ALG1L12P, DYNC1I2P1, RP11-271K11.5, RP11-525E9.1, IGFL3, MYF6, RP11-1H15.1, OR7E13P, CTC-512J12.7, AC003002.4, TRBV24-1, AC133965.1, RP11-478C6.2, RP11-288H12.3, TRBV16, AC093166.3, UBE2L2, ATP5F1AP4, PCDHGA8, KIF28P, AP000889.1, PIN4P1,
ZNF365, GCNT7, RP11-39E3.5, RHEBP1, P4HA3, AC011530.4, FAM231B, OR7A19P, RP11-12A20.6, MED12L, ACSM1, AC019185.2, AZU1, GAPDHP21, ATP7B, SLC52A1, OPCML, ANKRD62, RP11-466F5.6, LA16C-60H5.7, HMGXB4, SPDYE21, RP11-259P15.4, USP41P, MPPED2,
RP11-588L15.1, RP11-301M17.1, CHRM4, SPDYE3, ZNF670, ARMH4, FFAR1, ADAM20P1, USP9YP3, KIAA0825, NEB, TAS2R13, ICAM2, ZNF541, WASH4P, RP5-890O15.3, PROX2, PPM1AP1, TRBV5-7, CYP4F62P, RP11-397P13.6, COL24A1, RP11-752P2.1, RP3-511B24.5, SRMP2,
TAS2R46, AL031601.5, H3P26, ZNF799, KRT8P50, TTN, IRF4, RAB17, RNF180, PPP1R12B, TRIM26BP, BDKRB2, GBP6, RND1, RP11-341D18.6, TMEM81, PRSS27, CC2D2A, AL360294.1, ENTREP2, SCN4A, LRRC31, FAM218A, LENG1, RP11-289I10.2,
AC084219.2, USP21, FRG1KP, CPEB4, RP11-709A23.2, CCDC186, ZBTB9, RP11-468H14.1, ARGFXP2, HLA-F, RPS10P2, RPSAP16, ZNF833P, AC008155.1, AC006262.11, CACNA1S, L3MBTL3, IGKV1OR9-2, SPINK7, CACNB2, MARCHF10, ACVR1C, BTF3P12, RPL18AP7, OR10AD1,
IFT43, IGKV2-10, ZNF454, RP11-298A10.1, CPEB3, PIBF1, PGK1P2, APELA, OR5T1, MTMR11, RP11-322E11.1, LRRC37BP1, GNRHR2P1, UNC79, TRBV15, PRSS45P, UBE2CP1, DND1, OR10H3, CDH7, XXBAC-B562F10.11, ADAM33, KLRG1, RP11-23E10.4, THSD7B,
FMO5, ANKRD36BP2, OR4C50P, OC90, NAGK, PNMA3, SLC71A3P, CCDC141, PVRIG2P, RASGRF2, RP11-453N18.1, RP11-1236K1.8, TCTN1, NBPF11, TRAV13-1, NICN1, LRRTM4, CIMAP1A, CMYA5, DMBT1L1, SLC9A7P1, UBE2V1P1, RP11-351I21.6, CSMD2, OR14K1,
LMOD2, SLC67A1-AS, BCL2L14, KLHL32, GYPA, INHCAP, ITGA2B, PLD2, RP11-295P9.13, PIWIL3, SPDYE16, DUS2, ZC3H13, OLAH, CHEK2, NRDE2, OR8B2, CTD-2301A4.3, RP11-160C18.2, POPDC1, BTBD16, KRT17P1, COL5A3, PRPH2, NEK5,
RP11-96C23.11, CLEC6A, RP11-767N6.2, CHD9, CDV3P1, FP325317.1, CA15P2, RP3-425P12.4, ODAD2P1, RPS20P22, ADAMTS14, DSC2, AOX2P, MAPKBP1, RP11-712B9.6, TESC, MYBPC1, ZFP41, RBMX2P3, YWHAZP4, PLA2G4E, TINAG, KLHL3, TRHR, TRIM43CP,
FLT3, RP11-347C18.1, RP11-216M21.1, TRIM60P14, RP11-574E24.3, RP11-974F13.5, HTR2A, AKR1E2, DCAF5, HMGB3P10, STAG3L3, GRM3, GGTA1P, AP006285.1, AP006285.2, RP11-81M19.1, PTPRVP, GS1-124K5.10, RP11-133N21.7, GAPDHP24, CPEB1, NSG2, RP11-314N2.2, SMTNL1, FXYD7,
OR7E128P, CTAGE15, POLN, UBQLN3, NBPF15, ZNF479, ZIK1P1, POLR2A, LYAR, CSPG4P13, PPIG, GLRA1, EGFEM1P, ECT2L, CELF5, MYH1, SHROOM4, RTEL1, RCC2P6, MMP8, OR52N4, MSMP, MTMR8, KDM6B, RCC2P4

Transcription factor: TP63 (tumor protein p63)
